Organism: Sus scrofa
Source: Gene Ontology annotations
Aspect: biological process
Evidence codes: IEA electronic annotation

Genes annotated directly (3):
- KCNE1: involved in, IEA
- KCNG3: involved in, IEA
- KCNG4: involved in, IEA

Further genes annotated to more specific terms (29):
NEDD4 WNK1 PTK2B AKAP6 WNK4 CASQ2 TREM2 NEDD4L NPPA KCNH2 DPP10 ATP1B2 KCNS1 KCNIP3 KCNE2 KCNAB1 KCNE5 AMIGO1 KCNQ1 KCNS2 WNK2 DPP6 ATP1B1 GNB2 KIF5B
KCNIP1 WNK3 KCNAB3 ADRA2A

GO term: regulation of potassium ion transport
Any process that modulates the frequency, rate or extent of the directed movement of potassium ions (K+) into, out of or within a cell, or between cells, by means of some agent such as a transporter or pore.
Identifier: GO:0043266
Synonyms: regulation of K+ transport; regulation of potassium transport
Parent terms: is a regulation of metal ion transport
Regulates: regulates potassium ion transport
Child terms with annotated genes: negative regulation of potassium ion transport (7); positive regulation of potassium ion transport (16); regulation of potassium ion transmembrane transport (27)
